ZNF629 (zinc finger protein 629)
Homo sapiens, ChEA3 tissue library, all tissues

Content: genes co-expressed with the factor in samples of this tissue

Co-expressed genes (300):
RAB11FIP3, DMPK, ARHGDIA, OR6L2P, E4F1, FZR1, RECQL4, ACP4, TIGD5, ZNF446, GGCX, WFIKKN1, AJM1, RTEL1-TNFRSF6B, NTN3, CSNK1D, KAZALD1, JMJD8, RCE1, CIMAP1A, LRRC24, PEX39, LENEP, CIMAP1B, FSCN2,
HEXIM1, RNF40, RP11-69H7.2, ZBTB12, IFFO1, ZNF646, COX20, GOLGA2P7, ZNF324, ZNF79, CSPG4P11, MSLNL, RNF224, P2RY11, AC004980.7, DNASE1L2, RXFP4, METRN, TRIM41, SPSB2, RNF225, TAS1R3, MCCD1, PTOV1, SLC33A2,
MAP3K12, BEST1, LZTR1, ZSWIM4, WIZ, CTB-60B18.10, HSD17B1P1, FOXD4L4, ZFAND3, MC1R, CTU2, TEX2, MCRIP2, B3GALT4, GSTT1, RABL6, GPR179, PAQR4, MLST8, TBC1D13, KRT18P34, SLC25A10, ZNF276, DNAAF8, SNX8,
MAZ, TRAF7, ABHD16B, EME2, KMT2D, FBXL19, LRFN4, TEDC2, CSPG4P10, DOHH, IL17C, ANTKMT, SLC9A5, FREY1, CDT1, CH17-39B16.5, FAM149A, ARHGAP39, DUS1L, SETD1A, TRIM69, GGA3, CACTIN, C8orf82, KRT87P,
SLC34A3, RAB40C, SH3GL3, EDEM1, SLC38A10, TTLL12, TAOK2, ZNF219, CBFA2T2, ZC3H7B, MEGF8, HAGHL, TMEM184A, GLI4, RAB26, RHOBTB2, CGB7, MZF1, C11orf91, PPP2R3B, ZNF205, CFAP410, LONP1, FOXD4L3, AC025263.3,
MGAT5, DVL2, B4GALT2, ATN1, CSNK1E, ZFTA, TEAD3, CBX8, TBC1D16, ACTL11P, GLIS2, PRR25, TMC5, LSM14B, ATXN7L3, ZNF768, PKMYT1, SCAP, FOXM1, BRICD5, SMARCA4, PTGER1, STK11, ARFGAP2, LRP3,
SPRED2, ILF3, GUSBP8, ZBTB45, P2RX2, HERC2, UCK2, CCDC57, SLC12A4, MTA1, ZNF536, RAI1, MBD3, ST3GAL2, KCNJ18, SLC68A1, MFSD12, CICP16, LRRC45, RP11-152F13.13, NEURL4, CTC-281F24.5, PRRC2B, MSH4, GTPBP1,
KRT8P29, WDR24, ZNHIT2, DGCR8, CHD4, TSPAN17, PINK1, PGP, CDK16, TMEM129, PLXNA1, KHSRP, GFER, FDPSP8, TONSL, TLCD3A, UFSP1, SURF6, CDC42BPB, GTF3C1, LLGL1, CD276, TLCD1, LRRC14, POLDIP2,
HGS, MAPK15, SELENON, TMEM120B, PRRC2A, ZDHHC8, PDPK2P, SLC35B2, RIMS4, SPINDOC, PRR16, ERF, CTD-2521M24.13, MLLT1, FAAP100, FOXD4L1, DNAH17, GSK3A, AGAP3, SLFNL1, HCFC1, EPN1, AKT1S1, STUB1, PPP1R26,
MST1, SPATA2L, FAM171A2, SMARCD1, TCAF1, GPAA1, UBA1, SPHK2, SAMD11, CUL7, NACC1, ARHGAP35, AP3D1, KBTBD4, POM121C, EEF2, RASL10B, SH3PXD2A, TAF6L, ANKRD52, DHX9, TSSK5P, GPS1, ZNF687, TNRC18,
LZTS2, ZNF580, OBSL1, RP11-1212A22.1, ZNF48, CHRNG, SCAF1, SLC4A2, MAPK8IP3, SNAP47, CPSF1P1, AGAP1, PRSS53, RP5-935K16.2, PTMS, GUSBP6, BTBD2, AKT1, HNRNPUL1, KRT18P52, ZFP41, LMNB2, STRN4, DENND2B, NHSL3,
IGF2BP1, SLC27A1, DISP1, PCGF2, BAG6, TMPRSS9, PIK3R2, SKI, CNIH2, C20orf204, RBM15B, AC006014.8, FSCN1, UBQLN4, FAM20B, AMH, DYNC1H1, PDF, CABLES2, CELSR1, SLC46A1, RP11-341D18.5, POLR3H, SF3B3, RAC3
